PMC8056114 F1
Homo sapiens, Enrichr library PFOCR Pathways 2023

Study: PMC8056114
Set type: genes read from a pathway figure of a published paper
Resource: https://pfocr.wikipathways.org/

Genes (11):
- NGF (nerve growth factor)
- LRR1 (leucine rich repeat protein 1)
- RAC1 (Rac family small GTPase 1)
- RHOA (ras homolog family member A)
- GAB1 (GRB2 associated binding protein 1)
- CR1 (complement C3b/C4b receptor 1 (Knops blood group))
- NTRK1 (neurotrophic receptor tyrosine kinase 1)
- LPL (lipoprotein lipase)
- CR2 (complement C3d receptor 2)
- IGL (immunoglobulin lambda locus)
- NGFR (nerve growth factor receptor)
